Organism: Homo sapiens
Source: miEAA, miRTarBase mature

microRNAs (1):
- hsa-miR-100-5p

microRNA set: FAM221A
